Gene set: ZNF28 human tf ARCHS4 coexpression
Species: Homo sapiens
Database: Enrichr library ARCHS4 TFs Coexp
Set type: genes whose expression correlates most with the named gene across public RNA-seq samples
Resource: http://amp.pharm.mssm.edu/archs4

Genes (299):
RIOK2, WTAP, CEP76, CCND2, C4orf36, AC012513.4, JKAMP, ZMYM5, SLC25A53, OPRM1, ZNF426, ABCC13, TAMM41, C9orf85, C6orf62, PDS5B, HSP90AB4P, TVP23C, ILF2, LSM12, ZNF135, GLB1L3, MDM4, GEMIN6, SUPT20H,
ZNF813, AP1S3, EEF1A1P4, ZNF525, PNPO, HCAR1, AC007040.11, GDAP2, CTD-2102P23.1, KCNG4, SGPL1, TMED8, NCBP1, DDX52, SRSF6, OLA1P3, DPPA2P1, XPNPEP3, PP2D1, IRF4, AC138744.2, C6orf163, HSPE1P11, HYCC2, SLC35D4,
DCLRE1C, KNTC1, BAG4, MED17, MORF4L1, HSD17B7, RP11-536L3.4, RRM1, MIER1, ZNF570, H2AZP4, PAFAH1B2, ZNF814, GOLGA7, TOR1AIP2, PTCD3, RP11-15G8.1, MAPK1IP1L, AEBP2, SPATA9, ZCWPW2, RRP15, ALG11, SLC50A1, AC016712.1,
NPFFR1, EFCAB6, ZNF891, EFCAB3, CTD-2353N24.1, RP11-386I23.1, RP11-646I6.3, AP006285.1, LDHAL6CP, ZNF470, S100PBP, PCBD2, RP11-767L7.1, KIR3DX1, TMEM192, PAAF1, ATP6V1G1P7, TMEM213, TOB1, EIF4E, HLA-L, TLK1, HAT1, KLC3, ASB18,
LHFPL5, ZNF468, RAD1, RP11-307A17.2, DNTTIP2, INO80C, DCAF13, RP11-638I2.10, ACOXL, AL365202.1, FAM221A, GAN, RP11-667M19.9, POLN, GVQW1, USHBP1, TMEM236, SH2D6, SNX14, CATIP, THUMPD1, TSEN2, C2orf92, BORA, ETNK1,
DNAJA1, RP11-153M7.3, AIRE, ELOVL6, MDS2, CRLF3, CDKAL1, RP11-74M13.4, ZNF548, CTD-2554C21.2, TIMM23B, SENP5, NUP107, CROCCP3, PRDM5, NDUFV2P1, HELQ, KATNBL1P3, IDH1, SUZ12P1, ERLEC1P1, PRDM15, RP1-290F12.3, CCDC38, ZNF195,
MAS1, PPIL3, ZNF573, RP11-508N22.9, ORC5, C1orf56, PTGR2, FOXL2NB, UBE2V2, SPICE1, RP11-64K7.1, NXNL2, CCDC90B, ZNF835, RP11-99A14.1, NUGGC, RP11-849H4.2, THOC1, KRT18P24, NUDT19, ZNF410, RP4-814D15.1, ZNF350, KIAA0586, HAUS1,
RP11-123C21.2, MTPAP, FASTKD1, THOC2, EIF2S3, UBAP1L, ATP1A4, SRP19, TNFRSF9, ZNF714, LYRM4, EIF2S1, ZNF611, ZNF486, ZNF716, CBX5, CTC-281F24.3, ZNF626, ORC4, SEC22A, MFAP3, ZNF345, STRN3, DLEU1, ZNF595,
RP11-526D8.11, ZNF90, POU5F2, GNAI3, ZNF887P, RP11-455G16.1, GTF2IP11, RP5-1000K24.2, HBS1L, SRSF3, ADAM20, GPR156, SNTG1, PKD1L2, RBBP4P1, ARL17B, ZNF99, TRNT1, SLC22A11, TBL1XR1, TMEM209, PIGP, CASP2, SIKE1, GUSBP2,
VIRMA, CACUL1, SAR1A, MRPL42, SEPTIN14, PWP1, THUMPD3, ZNF250, WEE1, SLIRP-OT1, RP11-226E21.4, SLC60A2, RANBP17, XKR9, RO60, AL049794.1, RBBP4, NAA25, AP006285.2, TINF2, PMM2, AC002429.5, TMPRSS11BNL, OR7D2, SET,
BARD1, TMEM266, SNRPGP18, YWHAQP5, ZNF674, DNAJC24, CNOT9, ORC3, TIGD1, DERL2, RP11-15B24.5, DYNAP, TIPIN, AC004980.9, CNOT2, IZUMO2, ZNF850, F2RL3, ZNF585A, RP11-80H18.3, ZNF969P, GYG2P1, TDRKH, PSMD12, KNOP1P2,
SPATA6L, DKC1, NIF3L1, CSNK1A1, ZNF681, H3-3B, ZNF660, SUMO1, LRRC1, TAF1L, ZBTB26, FASTKD3, ZNF665, DHODH, RAD51C, CFAP97D1, ZNF418, PSMD14, GAPVD1, SKA1, AP002962.1, DNAJC3, AC156455.2, RPSAP13
